Gene set: Neurofibroma
Species: Homo sapiens
Database: Harmonizome dataset DisGeNET Gene-Disease Associations
Description: A moderately firm, benign, encapsulated tumor resulting from proliferation of SCHWANN CELLS and FIBROBLASTS that includes portions of nerve fibers. The tumors usually develop along peripheral or cranial nerves and are a central feature of NEUROFIBROMATOSIS 1, where they may occur intracranially or involve spinal roots. Pathologic features include fusiform enlargement of the involved nerve. Microscopic examination reveals a disorganized and loose cellular pattern with elongated nuclei intermixed with fibrous strands. (From Adams et al., Principles of Neurology, 6th ed, p1016). An intraneural or extraneural neoplasm arising from nerve tissues and neural sheaths. It is composed of perineurial-like fibroblasts and Schwann cells. It usually presents as a localized cutaneous lesion and less often as a circumscribed peripheral nerve mass. Patients with neurofibromatosis type 1 present with multiple masses. Neurofibromas which arise from major nerves and plexiform neurofibromas are precursor lesions to malignant peripheral nerve sheath tumors.|A moderately firm, benign, encapsulated tumor resulting from proliferation of SCHWANN CELLS and FIBROBLASTS that includes portions of nerve fibers. The tumors usually develop along peripheral or cranial nerves and are a central feature of NEUROFIBROMATOSIS 1, where they may occur intracranially or involve spinal roots. Pathologic features include fusiform enlargement of the involved nerve. Microscopic examination reveals a disorganized and loose cellular pattern with elongated nuclei intermixed with fibrous strands (MeSH). (Experimental Factor Ontology, EFO_0000622)
Link: https://www.disgenet.org/browser/0/1/0/C0027830
Set type: disease
Association: gene-disease associations curated from genetic association studies
Measurement: genetic association by data aggregation from genome-wide association and other genetic association studies

Genes (117):
- ADAP2 (ArfGAP with dual PH domains 2)
- ALDH1A1 (aldehyde dehydrogenase 1 family member A1)
- AR (androgen receptor)
- ARID1B (AT-rich interaction domain 1B)
- ATM (ATM serine/threonine kinase)
- ATRX (ATRX chromatin remodeler)
- AURKA (aurora kinase A)
- AZIN2 (antizyme inhibitor 2)
- BRAF (B-Raf proto-oncogene, serine/threonine kinase)
- BRD4 (bromodomain containing 4)
- CCL2 (C-C motif chemokine ligand 2)
- CCND1 (cyclin D1)
- CCR2 (C-C motif chemokine receptor 2)
- CD274 (CD274 molecule)
- CD38 (CD38 molecule)
- CD44 (CD44 molecule (IN blood group))
- CDK4 (cyclin dependent kinase 4)
- CDKN1B (cyclin dependent kinase inhibitor 1B)
- CDKN2A (cyclin dependent kinase inhibitor 2A)
- CDKN2B (cyclin dependent kinase inhibitor 2B)
- CIB1 (calcium and integrin binding 1)
- CNP (2',3'-cyclic nucleotide 3' phosphodiesterase)
- CNTN2 (contactin 2)
- COL3A1 (collagen type III alpha 1 chain)
- CSF1 (colony stimulating factor 1)
- CTNNB1 (catenin beta 1)
- CXCL10 (C-X-C motif chemokine ligand 10)
- CXCL12 (C-X-C motif chemokine ligand 12)
- CXCR3 (C-X-C motif chemokine receptor 3)
- CXCR4 (C-X-C motif chemokine receptor 4)
- DCTN6 (dynactin subunit 6)
- DCX (doublecortin)
- DUSP5 (dual specificity phosphatase 5)
- EED (embryonic ectoderm development)
- EFNA3 (ephrin A3)
- EGF (epidermal growth factor)
- EGFR (epidermal growth factor receptor)
- EPHB2 (EPH receptor B2)
- ERBB2 (erb-b2 receptor tyrosine kinase 2)
- EVI2B (ecotropic viral integration site 2B)
- EZH2 (enhancer of zeste 2 polycomb repressive complex 2 subunit)
- FGF2 (fibroblast growth factor 2)
- FGF23 (fibroblast growth factor 23)
- FN1 (fibronectin 1)
- FOLH1 (folate hydrolase 1)
- GADL1 (GAD like acidic amino acid decarboxylase 1)
- GEM (GTP binding protein overexpressed in skeletal muscle)
- GHSR (growth hormone secretagogue receptor)
- GSTP1 (glutathione S-transferase pi 1)
- HGF (hepatocyte growth factor)
- HMGA2 (high mobility group AT-hook 2)
- IFI27 (interferon alpha inducible protein 27)
- IFNA2 (interferon alpha 2)
- KANK1 (KN motif and ankyrin repeat domains 1)
- KIT (KIT proto-oncogene, receptor tyrosine kinase)
- LEP (leptin)
- MAPK1 (mitogen-activated protein kinase 1)
- MAPK3 (mitogen-activated protein kinase 3)
- MDK (midkine)
- MDM2 (MDM2 proto-oncogene)
- MLANA (melan-A)
- MMP13 (matrix metallopeptidase 13)
- MVD (mevalonate diphosphate decarboxylase)
- NES (nestin)
- NF1 (neurofibromin 1)
- NF2 (NF2, moesin-ezrin-radixin like (MERLIN) tumor suppressor)
- NGF (nerve growth factor)
- NKX2-1 (NK2 homeobox 1)
- NRG1 (neuregulin 1)
- PDCD4 (programmed cell death 4)
- PDGFA (platelet derived growth factor subunit A)
- PDGFB (platelet derived growth factor subunit B)
- PDGFRA (platelet derived growth factor receptor alpha)
- PDGFRB (platelet derived growth factor receptor beta)
- PGR (progesterone receptor)
- PLG (plasminogen)
- PMP22 (peripheral myelin protein 22)
- PPARD (peroxisome proliferator activated receptor delta)
- PRKAR1A (protein kinase cAMP-dependent type I regulatory subunit alpha)
- PSMD9 (proteasome 26S subunit, non-ATPase 9)
- PTEN (phosphatase and tensin homolog)
- PTN (pleiotrophin)
- PTPN11 (protein tyrosine phosphatase non-receptor type 11)
- RASA1 (RAS p21 protein activator 1)
- RGS6 (regulator of G protein signaling 6)
- RUNX1 (RUNX family transcription factor 1)
- S100A1 (S100 calcium binding protein A1)
- S100B (S100 calcium binding protein B)
- SDHB (succinate dehydrogenase complex iron sulfur subunit B)
- SDHC (succinate dehydrogenase complex subunit C)
- SERPINE1 (serpin family E member 1)
- SMARCA2 (SWI/SNF related BAF chromatin remodeling complex subunit ATPase 2)
- SMARCB1 (SWI/SNF related BAF chromatin remodeling complex subunit B1)
- SMUG1 (single-strand-selective monofunctional uracil-DNA glycosylase 1)
- SNF8 (SNF8 subunit of ESCRT-II)
- SOAT1 (sterol O-acyltransferase 1)
- SOX9 (SRY-box transcription factor 9)
- SPRED1 (sprouty related EVH1 domain containing 1)
- SPRY1 (sprouty RTK signaling antagonist 1)
- SST (somatostatin)
- STAT3 (signal transducer and activator of transcription 3)
- SUFU (SUFU negative regulator of hedgehog signaling)
- SUZ12 (SUZ12 polycomb repressive complex 2 subunit)
- SYK (spleen associated tyrosine kinase)
- TGFA (transforming growth factor alpha)
- TGFB1 (transforming growth factor beta 1)
- THSD7A (thrombospondin type 1 domain containing 7A)
- TICAM2 (TIR domain containing adaptor molecule 2)
- TLE1 (TLE family member 1, transcriptional corepressor)
- TMED7 (transmembrane p24 trafficking protein 7)
- TMED7-TICAM2 (TMED7-TICAM2 readthrough)
- TOP2A (DNA topoisomerase II alpha)
- TP53 (tumor protein p53)
- VDR (vitamin D receptor)
- VEGFA (vascular endothelial growth factor A)
- WT1 (WT1 transcription factor)
- ZNRD2 (zinc ribbon domain containing 2)
